Organism: Danio rerio
Source: FishEnrichr library GO Biological Process 2018
Set type: genes annotated to a Gene Ontology biological process

Genes (33):
- adgrg6 (adhesion G protein-coupled receptor G6)
- agrn (agrin)
- bdnf (brain derived neurotrophic factor)
- cdh2 (cadherin 2, type 1, N-cadherin (neuronal))
- dlx2a (distal-less homeobox 2a)
- erbb2 (erb-b2 receptor tyrosine kinase 2)
- erbb3b (erb-b2 receptor tyrosine kinase 3b)
- fgf24 (fibroblast growth factor 24)
- fgf3 (fibroblast growth factor 3)
- fgf8a (fibroblast growth factor 8a)
- foxd3 (forkhead box D3)
- foxi1 (forkhead box i1)
- gdnfa (glial cell derived neurotrophic factor a)
- gfi1ab (growth factor independent 1A transcription repressor b)
- gle1 (GLE1 RNA export mediator)
- neurog1 (neurogenin 1)
- ngfa (nerve growth factor a (beta polypeptide))
- ngfb (nerve growth factor b (beta polypeptide))
- nrg1 (neuregulin 1)
- nrg2a (neuregulin 2a)
- nsfa (N-ethylmaleimide-sensitive factor a)
- ntf3 (neurotrophin 3)
- pax2a (paired box 2a)
- pax2b (paired box 2b)
- pax8 (paired box 8)
- rtn4b (reticulon 4b)
- sema3d (sema domain, immunoglobulin domain (Ig), short basic domain, secreted, (semaphorin) 3D)
- slc16a2 (solute carrier family 16 member 2)
- sox10 (SRY-box transcription factor 10)
- sox3 (SRY-box transcription factor 3)
- sox8a (SRY-box transcription factor 8a)
- sox8b (SRY-box transcription factor 8b)
- tfap2a (transcription factor AP-2 alpha)

Set: peripheral nervous system development (GO:0007422)
